# post-translational protein targeting to endoplasmic reticulum membrane

Organism: Rattus norvegicus
Source: Gene Ontology annotations
Aspect: biological process
Evidence codes: IBA biological aspect of ancestor; IEA electronic annotation; ISO sequence orthology

The targeting of proteins to a membrane that occurs after their translation. Some secretory proteins exhibit posttranslational transport into the endoplasmic reticulum (ER) lumen: they are synthesized in their entirety on free cytosolic ribosomes and then released into the cytosol, where they are bound by chaperones which keep them in an unfolded state, and subsequently are translocated across the ER membrane.

Genes annotated directly (8):
- ENSRNOG00000066262: involved in, IEA
- Sec63 (SEC63 protein translocation regulator): acts upstream of or within, ISO | involved in, IEA
- Sgta (small glutamine rich tetratricopeptide repeat co-chaperone alpha): involved in, IBA
- Bag6 (BAG cochaperone 6): involved in, ISO
- Ubl4a (ubiquitin-like 4A): involved in, IEA; IBA; ISO
- Sgtb (small glutamine rich tetratricopeptide repeat co-chaperone beta): involved in, IBA
- Chmp4b (charged multivesicular body protein 4B): involved in, ISO
- Get4 (guided entry of tail-anchored proteins factor 4): involved in, ISO

Genes annotated directly: acts upstream of or within, ISO (4):
Sec61a1, Macf1, Sec62, Get1

Further genes annotated to more specific terms (6):
- Glp1r (glucagon-like peptide 1 receptor)
- Hspa5 (heat shock protein family A (Hsp70) member 5)
- Sec61a2 (SEC61 translocon subunit alpha 2)
- Sec61g (Sec61 translocon subunit gamma)
- Sec61gl2 (Sec61 translocon subunit gamma like 2)
- Sec61gl4 (SEC61 translocon subunit gamma like 4)

Identifier: GO:0006620
Synonyms: posttranslational endoplasmic reticulum membrane targeting; posttranslational endoplasmic reticulum protein-membrane targeting; posttranslational protein endoplasmic reticulum membrane targeting; posttranslational protein targeting to endoplasmic reticulum membrane; posttranslational protein targeting to ER membrane; SRP-independent endoplasmic reticulum protein-membrane targeting
Parent terms: is a protein targeting to membrane; is a protein targeting to ER
Child terms with annotated genes: post-translational protein targeting to membrane, translocation (9)
